Organism: Drosophila melanogaster
Source: FlyBase phenotype annotations (phenotypic class, or the anatomical structure affected)

Genes whose perturbation gives this phenotype (3):
- hid (head involution defective): hid<GMR.PG> PMID:25866391
- Hdc (Histidine decarboxylase): Hdc<JK910> PMID:25866391
- gl (glass): gl<60j> PMID:12417651; gl<60j> PMID:25866391

Phenotype: eyelet
Cluster of four extra-retinal Rh6-expressing, green-light sensitive photoreceptor cells located between the eye and the optic lobe (Jean-Guillaume and Kumar, 2022). It is found beneath the basement membrane, at the posterior margin of the compound eye, near to the equator. There is one of these on each side (Jean-Guillaume and Kumar, 2022). It is derived from the Rh5-expressing cells of the larval Bolwig organ, which switch their rhodopsin expression during pupal development (Jean-Guillaume and Kumar, 2022). It participates in entrainment of the molecular clock (Jean-Guillaume and Kumar, 2022).
Identifier: FBbt:00005739
Synonyms: H-B eyelet; Hofbauer-Buchner eyelet
Parent terms: is a photoreceptor; is a internal sensillum; is a adult head sensillum; is a anterior ectoderm derivative
